pericentric heterochromatin formation
Schizosaccharomyces pombe, Gene Ontology annotations

The compaction of chromatin located adjacent to the CENP-A rich centromere 'central core' and characterized by methylation of histone H3K9, into heterochromatin, resulting in the repression of transcription at pericentric DNA.

Identifier: GO:0031508
Synonyms: centromere chromatin silencing; centromeric heterochromatin biosynthesis; centromeric heterochromatin formation; centromeric silencing; chromatin silencing at centromere; heterochromatic silencing at centromere
Parent terms: is a constitutive heterochromatin formation
Child terms with annotated genes: siRNA-mediated pericentric heterochromatin formation (24)
Aspect: biological process
Evidence codes: EXP inferred from experiment; IBA biological aspect of ancestor; IDA direct assay; IEA electronic annotation; IGI genetic interaction; IMP mutant phenotype

Genes annotated directly (26):
- chp1 (heterochromatin (HP1) family chromodomain protein Chp1): involved in, IMP PMID:10766735; EXP PMID:15372076; IMP PMID:15743828
- chp2 (heterochromatin (HP1) family chromodomain protein Chp2): involved in, IMP PMID:10835380; IMP PMID:19443688; EXP PMID:24013500
- clr1 (SHREC complex intermodule linker subunit Clr1): involved in, IMP PMID:17289569; EXP PMID:24013500
- clr2 (SHREC complex subunit Clr2): involved in, IMP PMID:17289569
- clr3 (class 2 histone deacetylase Clr3): involved in, EXP PMID:16246721; IMP PMID:17289569; IMP PMID:19136623; EXP PMID:24013500
- clr4 (histone lysine H3-K9 methyltransferase (Suv39) Clr4): involved in, IMP PMID:11283354; IMP PMID:19136623
- cul4 (CLRC complex subunit, cullin 4): involved in, IMP PMID:16024659
- hht1 (histone H3 h3.1): involved in, EXP PMID:22727667; IEA
- hht2 (histone H3 h3.2): involved in, EXP PMID:22727667; IEA
- hht3 (histone H3 h3.3): involved in, EXP PMID:22727667; IEA
- hst2 (histone deacetylase, Sirtuin family, NAD-dependent Hst2): involved in, IMP PMID:17446861
- hst4 (histone deacetylase, Sirtuin family, NAD-dependent Hst4): involved in, EXP PMID:10512858; IMP PMID:10512858; IBA
- iss1 (fip1-like pre-mRNA polyadenylation factor): involved in, IMP PMID:32101745
- lsd1 (histone demethylase SWIRM1): involved in, IMP PMID:32295063; IEA
- lsd2 (histone demethylase SWIRM2): involved in, IMP PMID:32295063; IEA
- mit1 (SHREC complex ATP-dependent chromatin remodeller Mit1): involved in, IMP PMID:17289569; EXP PMID:24013500
- pob3 (histone H2A-H2B chaperone, FACT complex subunit Pob3): involved in, IDA PMID:17614284; IDA PMID:34731638
- pst1 (Clr6 I prime and Rpd3L histone deacetylase complex subunit Pst1): involved in, IMP PMID:12526748
- rad25 (14-3-3 protein Rad25): involved in, IGI with SPOM_SPAC4H3.06 PMID:38048463
- rbx1 (SCF ubiquitin ligase complex subunit Rbx1): involved in, IDA PMID:31468675
- rik1 (CLRC ubiquitin ligase complex WD repeat protein Rik1): involved in, EXP PMID:15372076
- seb1 (poly(A)site selection protein Seb1): involved in, EXP PMID:24013500
- sir2 (histone deacetylase, Sirtuin family, NAD-dependent Sir2): involved in, IGI with lsd2 PMID:32295063
- SPOM_SPAC4H3.06 (uncharacterized protein): involved in, EXP PMID:38048463
- swi6 (heterochromatin (HP1) family chromodomain protein Swi6): involved in, IMP PMID:19136623; IMP PMID:19443688
- tas3 (RITS complex subunit 3): involved in, EXP PMID:17531816; EXP PMID:19394293

Shown not to apply (1):
- set9 (histone lysine H4-K20 methyltransferase Set9): involved in, IDA PMID:15550243

Further genes annotated to more specific terms (17):
- ago1 (argonaute)
- arb1 (argonaute inhibitor protein 1)
- arb2 (argonaute binding protein 2)
- cid12 (poly(A) polymerase Cid12)
- cwf10 (GTPase Cwf10)
- dcr1 (dicer)
- dsh1 (protein dsh1)
- ers1 (RNA-silencing factor Ers1)
- hrr1 (helicase Hrr1)
- prp10 (U2 snRNP-associated protein SF3B1)
- prp39 (U1 snRNP-associated protein Prp39)
- raf1 (CLRC ubiquitin ligase complex WD repeat subunit Raf1/Dos1)
- raf2 (CLRC ubiquitin ligase complex subunit Raf2)
- rdp1 (RNA-directed RNA polymerase (RDRC) Rdp1)
- rpb2 (DNA-directed RNA polymerase II subunit Rpb2)
- sgf73 (SAGA complex deubiquitinating submodule subunit Sgf73)
- stc1 (CLRC complex-Argonaute linker protein Stc1)
